# impaired pulmonary alveolar fluid clearance

Organism: Mus musculus
Source: Mouse Genome Informatics, Mammalian Phenotype annotations of single-gene genotypes

reduction in the processes by which fluid is moved across the alveolar epithelium, this reabsorption is dependent on active ion transport

Genes whose perturbation gives this phenotype (1):
- Slc38a2 (solute carrier family 38, member 2): Slc38a2<tm1a(KOMP)Wtsi>/Slc38a2<+> PMID:33439101

Identifier: MP:0014525
Synonyms: decreased alveolar fluid clearance; reduced alveolar fluid clearance
Parent terms: is a abnormal pulmonary alveolar fluid clearance
